Organism: Bos taurus
Source: Gene Ontology annotations
Aspect: molecular function
Evidence codes: IBA biological aspect of ancestor; IEA electronic annotation; ISS sequence or structural similarity

Genes annotated directly (2):
- YARS1 (tyrosyl-tRNA synthetase 1): enables, IEA; IBA; ISS
- YARS2 (tyrosyl-tRNA synthetase 2): enables, IEA

GO term: tyrosine-tRNA ligase activity
Catalysis of the reaction: L-tyrosine + ATP + tRNA(Tyr) = L-tyrosyl-tRNA(Tyr) + AMP + diphosphate + 2 H+.
Identifier: GO:0004831
Synonyms: tyrosyl-tRNA synthetase activity
Parent terms: is a aminoacyl-tRNA ligase activity
